para-aminobenzoyl-glutamate hydrolase activity
Rattus norvegicus, Gene Ontology annotations

Catalysis of the reaction: para-aminobenzoyl-glutamate + H2O = para-aminobenzoate + L-glutamate.

Identifier: GO:0071713
Parent terms: is a hydrolase activity, acting on carbon-nitrogen (but not peptide) bonds, in linear amides
Aspect: molecular function
Evidence codes: IBA biological aspect of ancestor

Shown not to apply (1):
- Pm20d2 (peptidase M20 domain containing 2): enables, IBA
